Relations of Homo sapiens TARS3 in MSigDB transcription factor motif sets, through Pathway Commons

TARS3 has its expression controlled by HNF4A; NF1.